Heterogeomys cherriei: curated Gene Ontology annotations
Source: UniProt-GOA
Evidence codes: ISS sequence or structural similarity

cytochrome-c oxidase activity (molecular function, GO:0004129)
- MT-CO1 (Cytochrome c oxidase subunit 1): enables, ISS; contributes to, ISS

mitochondrial inner membrane (cellular component, GO:0005743)
- MT-CO1: located in, ISS

respiratory chain complex IV (cellular component, GO:0045277)
- MT-CO1: part of, ISS
